Gene set: T cell:Lymph Node
Species: Homo sapiens
Database: Enrichr library CellMarker Augmented 2021
Set type: marker genes of a cell type
Resource: http://biocc.hrbmu.edu.cn/CellMarker/

Genes (9):
- THY1 (Thy-1 cell surface antigen)
- CD3G (CD3 gamma subunit of T-cell receptor complex)
- PTPRC (protein tyrosine phosphatase receptor type C)
- CD2 (CD2 molecule)
- CD3E (CD3 epsilon subunit of T-cell receptor complex)
- CD3D (CD3 delta subunit of T-cell receptor complex)
- CD4 (CD4 molecule)
- CD8A (CD8 subunit alpha)
- CD5 (CD5 molecule)
